RP11-274B21.2
Homo sapiens, miEAA, NPInter mature

microRNAs (34):
hsa-miR-34a-3p hsa-miR-371a-3p hsa-miR-23a-3p hsa-miR-449b-3p hsa-miR-506-3p hsa-miR-200a-5p hsa-miR-539-3p hsa-miR-190a-5p hsa-miR-130a-3p hsa-miR-141-3p hsa-miR-190b-5p hsa-miR-23b-3p hsa-miR-23c hsa-miR-485-3p hsa-miR-424-5p hsa-miR-186-3p hsa-miR-488-3p hsa-miR-296-3p hsa-miR-7-2-3p hsa-miR-431-5p hsa-miR-16-1-3p hsa-miR-503-3p hsa-miR-195-3p hsa-miR-449a hsa-miR-34c-5p
hsa-miR-497-3p hsa-miR-182-3p hsa-miR-134-5p hsa-miR-1271-3p hsa-miR-6835-3p hsa-miR-3118 hsa-miR-15b-5p hsa-miR-96-5p hsa-miR-369-3p
